Relations of Homo sapiens CIDEC in MSigDB transcription factor motif sets, through Pathway Commons

CIDEC has its expression controlled by BACH1; BACH2; ELF2; ESR1; JUN; TFAP4; TP53.